# APOPT1

Organism: Homo sapiens
Source: miEAA, miRTarBase mature

microRNAs (36):
- hsa-miR-1234-3p
- hsa-miR-1245a
- hsa-miR-1304-3p
- hsa-miR-1307-3p
- hsa-miR-150-5p
- hsa-miR-186-3p
- hsa-miR-2115-5p
- hsa-miR-331-3p
- hsa-miR-34a-5p
- hsa-miR-34c-5p
- hsa-miR-3692-3p
- hsa-miR-382-3p
- hsa-miR-4284
- hsa-miR-449a
- hsa-miR-449b-5p
- hsa-miR-4638-5p
- hsa-miR-4655-5p
- hsa-miR-4772-3p
- hsa-miR-548ae-3p
- hsa-miR-548ah-3p
- hsa-miR-548aj-3p
- hsa-miR-548am-3p
- hsa-miR-548aq-3p
- hsa-miR-548au-3p
- hsa-miR-548j-3p
- hsa-miR-548x-3p
- hsa-miR-5582-3p
- hsa-miR-615-3p
- hsa-miR-640
- hsa-miR-6513-3p
- hsa-miR-6741-3p
- hsa-miR-6778-3p
- hsa-miR-6890-3p
- hsa-miR-7107-5p
- hsa-miR-7150
- hsa-miR-8079
